MYCOPHENOLATE MOFETIL
Homo sapiens, Probes & Drugs

Targets (13):
- ABCC4 (ATP binding cassette subfamily C member 4 (PEL blood group)): cellular pActivity 4.08
- LMNA (lamin A/C): biochemical pActivity 6.25
- PDE3A (phosphodiesterase 3A): biochemical pActivity 4.77
- ABCB11 (ATP binding cassette subfamily B member 11): cellular pActivity 4.12
- PTS (6-pyruvoyltetrahydropterin synthase): inhibitor
- PTGER2 (prostaglandin E receptor 2): modulator
- SLC6A4 (solute carrier family 6 member 4): biochemical pActivity 4.85
- IMPDH1 (inosine monophosphate dehydrogenase 1): inhibitor; drug target
- NR1I2 (nuclear receptor subfamily 1 group I member 2): biochemical pActivity 5.17
- KCNH2 (potassium voltage-gated channel subfamily H member 2): biochemical pActivity 4.89
- IMPDH2 (inosine monophosphate dehydrogenase 2): inhibitor; drug target
- HPGD (15-hydroxyprostaglandin dehydrogenase): biochemical pActivity 4.65
- ALDH1A1 (aldehyde dehydrogenase 1 family member A1): biochemical pActivity 4.4
